# motor peripheral neuropathy

Organism: Xenopus laevis
Source: Alliance of Genome Resources disease annotations
Evidence codes: IEA electronic annotation

A neuropathy that is characterized by inflammation or degeneration of the peripheral motor nerves.

Associated genes (6):
- tfg.S (trafficking from ER to golgi regulator S homeolog): implicated via orthology, IEA based on TFG (Hsa)
- tfg.L (trafficking from ER to golgi regulator L homeolog): implicated via orthology, IEA based on TFG (Hsa)
- arhgef10.S (Rho guanine nucleotide exchange factor 10 S homeolog): implicated via orthology, IEA based on ARHGEF10 (Hsa)
- slc5a6.L (solute carrier family 5 (sodium/multivitamin and iodide cotransporter), member 6 L homeolog): implicated via orthology, IEA based on SLC5A6 (Hsa)
- egr2.L (early growth response 2 L homeolog): implicated via orthology, IEA based on EGR2 (Hsa)
- arhgef10.L (Rho guanine nucleotide exchange factor 10 L homeolog): implicated via orthology, IEA based on ARHGEF10 (Hsa)

Further genes annotated to more specific terms (235):
aars1.L, abhd16a.L, abhd16a.S, aifm1.L, aldh18a1.L, alms1.L, alms1.S, als2.L, als2.S, amfr.L, amfr.S, ampd2.S, ap4b1.L, ap4e1.S, ap4m1.S, ap4s1.L, arhgap19.L, arhgap19.S, arl6ip1.L, arl6ip1.S, atl1.L, atl1.S, atp1a1.L, atp1a1.S, atp5mc3.L,
atp5mc3.S, b4galnt1.L, b4galnt1.S, bag3.L, bag3.S, bscl2.L, bscl2.S, c4h19orf12.S, cadm3.L, cadm3.S, capn1.L, capn1.S, cct5.S, cox18.L, cox6a1.L, cox6a1.S, cyp2u1.L, cyp7b1.L, dars2.L, dcaf8.S, ddhd1.L, ddhd1.S, ddhd2.L, dhtkd1.L, dnm2.L,
dnm2.S, dstyk.L, dstyk.S, entpd1.L, entpd1.S, erlin2.L, erlin2.S, fa2h.L, fa2h.S, fars2.L, fbln5.L, fbln5.S, fgd4.L, fgd4.S, ficd.L, ficd.S, fig4.L, gan.L, gan.S, gars1.L, gars1.S, gba2.S, gbf1.L, gbf1.S, gdap1.L,
gjb1.L, gjb1p.S, gjc2.L, gjc2.S, gnb4.L, gnb4.S, hk1.L, hk1.S, hoxd10.L, hoxd10.S, hspb1.L, hspb1.S, hspb8.L, hspb8.S, hspd1.L, hspd1.S, iba57.S, ighmbp2.L, inf2.L, inf2.S, insc.L, jag1.L, jag1.S, jph1.L, jph1.S,
kars1.L, kars1.S, kif1a.L, kif1a.S, kif1b.L, kif1b.S, kif1c.S, kif5a.L, kif5a.S, kpna3.L, kpna3.S, l1cam.S, l2hgdh.L, litaf.L, litaf.S, lmna.L, lmna.S, lrsam1.L, lrsam1.S, mag.L, mag.S, mars1.L, mars1.S, mars2.L, mfn2.L,
mfn2.S, morc2.L, morc2.S, mpz.L, mpz.S, mtmr2.L, mtmr2.S, naglu.L, ndrg1.L, ndrg1.S, nefh.L, nefh.S, nefl.L, nefl.S, nfu1.L, nfu1.S, nipa1.L, nt5c2.L, nt5c2.S, opa3.L, opa3.S, pcyt2.L, pdk3.L, pdk3.S, pdxk.L,
pdxk.S, phyh.L, phyh.S, pi4ka.L, pi4ka.S, plekhg5.L, plekhg5.S, plp1.L, plp1.S, pmp2.L, pmp2.S, pmp22.L, pmp22.S, pnkp.S, pnpla6.L, pnpla6.S, polg.L, polr3b.S, prps1.L, prx.L, prx.S, rab7a.L, rab7a.S, reep1.L, reep1.S,
reep2.L, reep2.S, rnf170.L, rnf170.S, rtn2.L, rtn2.S, sbf1.L, sbf1.S, sbf2.L, sbf2.S, selenoi.L, selenoi.S, sh3tc2.L, slc12a6.S, slc1a4.L, slc25a46.L, slc25a46.S, slc33a1.L, slc33a1.S, slc5a7.L, slc5a7.S, snapc4.L, sod1.L, sod1.S, spart.L,
spast.L, spast.S, spg11.L, spg21.L, spg21.S, spg7.L, sptan1.L, sptan1.S, sptssa.L, sptssa.S, surf1.L, tbcb.L, tbcb.S, tecpr2.L, tmem63c.L, tnfrsf11b.L, tnfrsf11b.S, trim2.L, trim2.S, trpv4.L, trpv4.S, ubap1.L, ubap1.S, uchl1.L, uchl1.S,
vamp1.L, vamp1.S, vcp.L, vcp.S, vps37a.L, vps37a.S, washc5.S, yars1.L, yars1.S, zfyve26.L

Identifier: DOID:2477
Synonyms: hereditary motor and sensory neuropathies; hereditary motor and sensory neuropathy; HMSN; HSMN; HSMN - hereditary sensory and motor neuropathy; neuropathic muscular atrophy
Parent terms: is a neuropathy; is a Nervous System Heredodegenerative Disorders
Child terms with annotated genes: Alstrom syndrome (2); hereditary neuropathy with liability to pressure palsies (2); autosomal recessive sensory neuropathy with spastic paraplegia (1); autosomal dominant distal hereditary motor neuronopathy 7 (2); sensory ataxic neuropathy, dysarthria, and ophthalmoparesis (1); Refsum disease (4); Charcot-Marie-Tooth disease (112); hereditary spastic paraplegia (118); Giant Axonal Neuropathy (3)
